Organism: Homo sapiens
Source: Enrichr library Rummagene signatures
Set type: gene sets mined from supplementary tables of open-access papers
Resource: https://rummagene.com/

Labelled up (814):
ABCA1, ABCA6, ABCC3, ABHD6, ABTB2, ABTB3, ACHE, ACOD1, ACP2, ACSL1, ACVR2A, ADA, ADAM12, ADAM23, ADAMDEC1, ADGRE1, ADGRF5, ADGRV1, ADM, ADORA2A, AGAP3, AGO2, AHDC1, AHR, AICDA,
AKT1S1, ALDH1A1, ALDOB, ALPK2, ALPL, AMPD2, AMPD3, ANKRD1, ANKRD22, ANKRD33B, ANO3, ANO8, APLF, APOO, AQP9, ARAP1, ARFGAP3, ARHGAP22, ARHGAP23, ARHGAP24, ARHGAP31, ARHGAP5, ARL4C, ARMC12, ATF5,
ATP10B, ATP2B1, B3GAT2, B4GALT5, BCAR1, BCL11A, BCL2A1, BCL3, BCL6, BCL9L, BDKRB2, BHLHE41, BID, BIRC3, BMF, BMP6, BMPER, BTG2, BTG3, C1QB, C1QC, C1QTNF1, C3, C3AR1, C5AR1,
CABYR, CACHD1, CACNA1E, CACNA1G, CACNG4, CACNG5, CAMK2A, CAMK4, CASP4, CASP5, CASQ1, CASR, CAVIN4, CBLN3, CCDC184, CCDC57, CCDC71L, CCDC85A, CCL1, CCL18, CCL19, CCL2, CCL20, CCL3, CCL3L1,
CCL3L3, CCL4, CCL4L1, CCL4L2, CCL8, CCM2L, CCR7, CCR9, CCRL2, CD14, CD274, CD34, CD38, CD40, CD44, CD48, CD80, CD82, CD83, CDC42EP2, CDC42EP3, CDH1, CDH3, CEACAM16, CEBPB,
CEBPD, CELSR3, CEP85L, CFAP410, CFAP91, CFH, CGN, CH25H, CHAC1, CHST15, CHST2, CHST7, CLCA2, CLDN1, CLEC4A, CLEC4D, CLEC4E, CLEC5A, CLEC6A, CLIC6, CNGB3, CNKSR3, CNTNAP1, COL19A1, COL24A1,
COL5A3, COL6A1, COL6A2, COL6A5, COL7A1, COL8A1, COL9A1, COLGALT2, CPM, CPNE4, CRACD, CREB3L1, CREB5, CRIM1, CRTAM, CSRP2, CTNNA3, CXCL1, CXCL10, CXCL11, CXCL12, CXCL13, CXCL14, CXCL2, CXCL3,
CXCL5, CXCL6, CXCL9, CXCR4, CYB561A3, CYLD, CYP1B1, CYP26B1, CYP27A1, CYP27B1, CYP3A5, CYP7B1, CYTIP, DAPK2, DAZ1, DAZ2, DAZ3, DAZ4, DAZL, DCN, DDIT4, DDR1, DLC1, DLL4, DMXL2,
DNAI3, DNAJB5, DNASE1L3, DPYSL4, DRAM1, DST, DTX1, DTX4, DUSP1, DUSP16, DUSP2, EBI3, ECE1, ECRG4, EDN1, EDN2, EDNRB, EEF2KMT, EFCAB3, EFNA5, EHD1, ELAVL4, ELN, ELOA, ENOX1,
ENTPD2, EPB41L3, EPOP, ETV3, ETV3L, EVA1A, FABP6, FAM151A, FAM186B, FAM86B1, FAM86B2, FAS, FBLN5, FBRS, FCAMR, FCHSD2, FEZ1, FGL2, FGR, FJX1, FKBP5, FLRT2, FLVCR2, FMNL1, FMNL3,
FN1, FNDC1, FOXS1, FRK, FRMD7, FSD1L, FSTL1, FTH1, FXYD2, G0S2, GALNT4, GASK1B, GBP5, GCH1, GDA, GEM, GFPT2, GHRL, GJA3, GJB2, GLIS3, GNG12, GP1BA, GPR132, GPR141,
GPR156, GPR157, GPR176, GPR35, GPR68, GPR85, GPRC5B, GPX3, GRAMD1A, GRIK1, GRIK2, GRINA, GRK3, GSAP, GUCA2B, GUCY1A1, GUCY1A2, GUCY1B1, GXYLT2, H2AB1, H2AB2, H2AB3, HCAR2, HCAR3, HCK,
HECTD2, HERC1, HES1, HGD, HIC1, HIF1A, HILPDA, HIVEP1, HIVEP2, HLA-DQA1, HLA-DQA2, HLA-DRA, HMOX1, HS3ST3A1, HS3ST3B1, HSD3B1, HSD3B2, HTR7, ICAM1, ICAM5, ICOSLG, IDO2, IER3, IER5, IFI44,
IFI44L, IFNAR1, IFNGR2, IGDCC4, IGFBP3, IGSF3, IKBKE, IKZF1, IL10RA, IL12B, IL18R1, IL18RAP, IL1A, IL1B, IL21R, IL23A, IL36G, IL36RN, IL4I1, IL7, IL7R, ING2, INHBE, IRAK2, IRX6,
ISG20, ISOC1, ITGA1, ITGA6, ITGAV, ITGB8, ITLN1, ITLN2, JADE2, JAM2, JUNB, KCNA3, KCNG1, KCNH4, KDM6B, KLHL5, KRT7, KYNU, LACC1, LAD1, LAMB1, LAMP3, LDB2, LFNG, LGALS2,
LHFPL6, LHX1, LHX2, LIF, LILRA1, LILRA2, LILRA3, LILRA4, LILRA6, LILRB1, LILRB2, LILRB5, LIMD2, LINGO1, LMO4, LNX1, LONRF1, LOXL2, LPXN, LRFN5, LRP12, LRRC15, LRRC24, LRRC32, LRRC4C,
LRRC73, LRRN1, LTA, LUM, LYN, LYRM4, LZTS3, MACC1, MAFB, MAFF, MAP1LC3A, MAP2K3, MAP3K8, MAPK10, MAPK11, MARCKS, MARCKSL1, MARK1, MARVELD2, MAS1, MB21D2, MCOLN2, MCTP1, MCTP2, ME1,
MEGF6, MEOX2, MESP2, MET, MFSD2A, MGAT4C, MGLL, MLIP, MLLT6, MMP1, MMP12, MMP23B, MMP25, MMP7, MMP8, MMP9, MPEG1, MPZL1, MRAS, MS4A14, MS4A7, MSANTD3, MSANTD3-TMEFF1, MSC, MT1X,
MT2A, MTF1, MTHFD2, MUC5AC, MYBPC3, MYCL, MYCLP1, MYH11, MYO10, MYO1G, MYPOP, N4BP3, NABP1, NAMPT, NANOS1, NAV1, NAV3, NCAM1, NCCRP1, NCF1, NCF1B, NCF1C, NEBL, NECTIN3, NEK10,
NFE2L2, NFE2L3, NFKB1, NFKB2, NFKBIA, NFKBIB, NFKBIE, NFKBIZ, NGF, NHS, NID2, NIM1K, NINJ1, NLGN4X, NLGN4Y, NLN, NME8, NOD2, NOL4L, NOS1AP, NOTCH3, NOTCH4, NPFFR2, NPTX2, NR1H3,
NR2F2, NR4A1, NR4A3, NRARP, NRG1, NRP2, NTN1, NWD2, OASL, OAZ2, OCSTAMP, OGFRL1, OLIG1, OLIG2, OPTN, OR5B21, OSGIN1, P2RX7, P2RY2, P3H2, PAQR9, PARM1, PBX4, PCDH17, PCDH9,
PCGF5, PDE4B, PDE6G, PDE6H, PDE8A, PDGFRA, PEA15, PEAK1, PELI1, PFKL, PI15, PIK3AP1, PIK3R5, PILRB, PIM2, PIM3, PIR, PKIG, PLA1A, PLA2G4C, PLA2G7, PLAGL2, PLAU, PLCB1, PLCB4,
PLCL1, PLEK, PLEKHA1, PLK3, PLPPR4, PLVAP, PLXNA1, PLXNA2, PLXNC1, PMEPA1, PNPLA1, POC1B-GALNT4, POGLUT1, POGLUT2, POPDC2, POPDC3, POU2F2, PPFIA2, PPFIBP2, PPIF, PPP1R17, PPP1R3C, PPP4R4, PRDM1, PRDM13,
PRICKLE2, PRKD3, PRMT1, PRR18, PRRX1, PRSS35, PRTG, PSD3, PSTPIP2, PTAFR, PTGDR, PTGER2, PTGER4, PTGFR, PTGIR, PTGS2, PTPN13, PTPRJ, PTPRK, PTX3, PXDC1, QPCT, QTMAN, RAB20, RAB30,
RAB39A, RAB3C, RAI14, RAP2C, RAPGEF1, RARRES1, RASGEF1B, RASGRP1, RASL10A, RBBP9, RCN1, REL, RELB, RFTN1, RGL1, RGS7BP, RHOB, RHOQ, RIPK2, RIPOR2, RNASE13, RND1, RND3, RNF144B, RNF19B,
ROBO1, ROR2, RORB, RRAD, RS1, RTN1, RUFY3, RUNX1T1, RUNX3, S100A8, SAMD14, SAMD3, SAMTOR, SAT1, SBSN, SCN1B, SCN4B, SDK2, SEMA3A, SEMA3C, SEMA4A, SEMA6D, SERPINA1, SERPINA2, SERPINA9,
SERPINB7, SERPINB9, SERPINE2, SGCE, SGK1, SGTB, SH2D1B, SH3PXD2B, SH3RF3, SHISAL1, SHROOM3, SIM1, SKIL, SLAMF7, SLC11A2, SLC15A3, SLC16A9, SLC18A1, SLC1A3, SLC25A27, SLC28A3, SLC2A6, SLC34A2, SLC39A14, SLC39A8,
SLC41A2, SLC43A2, SLC4A4, SLC4A7, SLC7A11, SLCO3A1, SLFN5, SLIT2, SMAD1, SMARCA1, SMTNL2, SNAI1, SNAP25, SNAPC4, SNN, SNX11, SOCS1, SOCS3, SOD2, SOX4, SOX7, SPATA13, SPATC1, SPHK1, SPTA1,
SQSTM1, SRC, SSH1, ST3GAL2, ST3GAL4, STARD10, STARD4, STAT4, STAT5A, STC1, STC2, STK26, STRA6, STX11, SUSD6, SV2C, SWAP70, SYNGR3, SYNPO2L, SYT4, SYTL3, TAF4B, TAMALIN, TBX20, TCF7L2,
TDO2, TDRD6, TFAP2A, TFAP2C, TFEC, TFPI2, TICAM1, TIFA, TIFAB, TJP1, TLR2, TLR7, TLR8, TMEFF1, TMEFF2, TMEM119, TMEM131L, TMEM132A, TMEM138, TMEM171, TMEM176A, TMEM200A, TMEM88, TNC, TNF,
TNFAIP2, TNFAIP3, TNFAIP6, TNFAIP8, TNFRSF10A, TNFRSF10B, TNFRSF10C, TNFRSF10D, TNFRSF18, TNFRSF1B, TNFRSF4, TNFRSF8, TNFRSF9, TNFSF15, TNIP1, TNIP2, TNIP3, TOX, TP53INP2, TPPP3, TPRA1, TRAF1, TRAF3, TREML4, TRIM36,
TRIM47, TRIM50, TRIP10, TRPA1, TSHZ2, TSPAN10, TSPAN15, TSPAN7, TTBK1, TTC9, TTLL4, TTYH2, TUBAL3, TUBB2A, TWIST1, TXLNB, TXNRD1, TYMP, UBTD2, UGCG, UNC13A, UPB1, USP12, UXS1, VCAM1,
VEGFC, VSNL1, WARS1, WNT5A, WTAP, XKR7, ZAP70, ZC3H12A, ZC3H12C, ZC3H12D, ZFYVE16, ZMIZ2, ZNF697, ZSWIM4

Gene set: PMC7647456-pone.0241932.s003.xlsx-up-Symbol
Study: PMC7647456
